microRNA set: Parkinson disease
Species: Rattus norvegicus
Database: miEAA, KEGG mature

microRNAs (20):
- rno-let-7a-5p
- rno-miR-1-3p
- rno-miR-181a-5p
- rno-miR-133a-3p
- rno-miR-30e-5p
- rno-miR-181d-3p
- rno-miR-98-5p
- rno-miR-145-5p
- rno-miR-350
- rno-miR-30b-5p
- rno-miR-30a-5p
- rno-miR-199a-5p
- rno-miR-34a-5p
- rno-miR-181c-5p
- rno-miR-378a-3p
- rno-miR-338-3p
- rno-miR-30c-5p
- rno-let-7d-5p
- rno-miR-378a-5p
- rno-miR-101b-3p
